Organism: Homo sapiens
Source: Harmonizome dataset HMDB Metabolites of Enzymes
Set type: metabolite
Association: protein-metabolite associations by manual literature curation
Measurement: association by literature curation

Genes (80):
- PIGG (phosphatidylinositol glycan anchor biosynthesis class G (EMM blood group))
- ATP10D (ATPase phospholipid transporting 10D (putative))
- PIK3CB (phosphatidylinositol-4,5-bisphosphate 3-kinase catalytic subunit beta)
- PLSCR4 (phospholipid scramblase 4)
- PIGC (phosphatidylinositol glycan anchor biosynthesis class C)
- ATP8B3 (ATPase phospholipid transporting 8B3)
- ASAP1 (ArfGAP with SH3 domain, ankyrin repeat and PH domain 1)
- PLSCR5 (phospholipid scramblase family member 5)
- PITPNM3 (PITPNM family member 3)
- PLCB2 (phospholipase C beta 2)
- PIGW (phosphatidylinositol glycan anchor biosynthesis class W)
- PIGA (phosphatidylinositol glycan anchor biosynthesis class A)
- PLCB4 (phospholipase C beta 4)
- PITPNC1 (phosphatidylinositol transfer protein cytoplasmic 1)
- PLCD1 (phospholipase C delta 1)
- ATP10B (ATPase phospholipid transporting 10B (putative))
- PITPNB (phosphatidylinositol transfer protein beta)
- PTDSS1 (phosphatidylserine synthase 1)
- PLSCR1 (phospholipid scramblase 1)
- PIGS (phosphatidylinositol glycan anchor biosynthesis class S)
- PIGQ (phosphatidylinositol glycan anchor biosynthesis class Q)
- PIGM (phosphatidylinositol glycan anchor biosynthesis class M)
- ATP8B2 (ATPase phospholipid transporting 8B2)
- PIK3CD (phosphatidylinositol-4,5-bisphosphate 3-kinase catalytic subunit delta)
- PLTP (phospholipid transfer protein)
- PIK3CA (phosphatidylinositol-4,5-bisphosphate 3-kinase catalytic subunit alpha)
- PIGT (phosphatidylinositol glycan anchor biosynthesis class T)
- PLCD4 (phospholipase C delta 4)
- PLCG1 (phospholipase C gamma 1)
- PIK3C3 (phosphatidylinositol 3-kinase catalytic subunit type 3)
- INPP5D (inositol polyphosphate-5-phosphatase D)
- PLSCR3 (phospholipid scramblase 3)
- PREX1 (phosphatidylinositol-3,4,5-trisphosphate dependent Rac exchange factor 1)
- PIGN (phosphatidylinositol glycan anchor biosynthesis class N)
- ATP11A (ATPase phospholipid transporting 11A)
- PITPNA (phosphatidylinositol transfer protein alpha)
- PLCXD1 (phosphatidylinositol specific phospholipase C X domain containing 1)
- PIGH (phosphatidylinositol glycan anchor biosynthesis class H)
- PIGX (phosphatidylinositol glycan anchor biosynthesis class X)
- PLCE1 (phospholipase C epsilon 1)
- PITPNM2 (phosphatidylinositol transfer protein membrane associated 2)
- ATP8A1 (ATPase phospholipid transporting 8A1)
- INPPL1 (inositol polyphosphate phosphatase like 1)
- ATP10A (ATPase phospholipid transporting 10A (putative))
- PLCXD2 (phosphatidylinositol specific phospholipase C X domain containing 2)
- PIP4P1 (phosphatidylinositol-4,5-bisphosphate 4-phosphatase 1)
- PIGV (phosphatidylinositol glycan anchor biosynthesis class V)
- ATP11B (ATPase phospholipid transporting 11B (putative))
- PLCH1 (phospholipase C eta 1)
- ACAP1 (ArfGAP with coiled-coil, ankyrin repeat and PH domains 1)
- PIGU (phosphatidylinositol glycan anchor biosynthesis class U)
- PITPNM1 (phosphatidylinositol transfer protein membrane associated 1)
- ATP11C (ATPase phospholipid transporting 11C (ATP11C blood group))
- PIGO (phosphatidylinositol glycan anchor biosynthesis class O)
- ATP8B4 (ATPase phospholipid transporting 8B4 (putative))
- CAVIN2 (caveolae associated protein 2)
- PLCZ1 (phospholipase C zeta 1)
- TPTE2 (transmembrane phosphoinositide 3-phosphatase and tensin homolog 2)
- PLCH2 (phospholipase C eta 2)
- PTEN (phosphatase and tensin homolog)
- PLA1A (phospholipase A1 member A)
- ATP9A (ATPase phospholipid transporting 9A)
- PLCD3 (phospholipase C delta 3)
- PIGB (phosphatidylinositol glycan anchor biosynthesis class B)
- PIK3CG (phosphatidylinositol-4,5-bisphosphate 3-kinase catalytic subunit gamma)
- PIP4P2 (phosphatidylinositol-4,5-bisphosphate 4-phosphatase 2)
- PLCB3 (phospholipase C beta 3)
- PIGF (phosphatidylinositol glycan anchor biosynthesis class F)
- PIGY (phosphatidylinositol glycan anchor biosynthesis class Y)
- PLEKHA8 (pleckstrin homology domain containing A8)
- PLSCR2 (phospholipid scramblase 2)
- ATP8B1 (ATPase phospholipid transporting 8B1)
- PLCXD3 (phosphatidylinositol specific phospholipase C X domain containing 3)
- PISD (phosphatidylserine decarboxylase)
- ATP8A2 (ATPase phospholipid transporting 8A2)
- PTDSS2 (phosphatidylserine synthase 2)
- PIGZ (phosphatidylinositol glycan anchor biosynthesis class Z (Gwada blood group))
- PIGL (phosphatidylinositol glycan anchor biosynthesis class L)
- PLCG2 (phospholipase C gamma 2)
- PLCB1 (phospholipase C beta 1)

Gene set: PIP2(22:3(10Z,13Z,16Z)/16:2(9Z,12Z))
Link: http://www.hmdb.ca/metabolites/HMDB10142
